Transcription factor: SMYD3 (SET and MYND domain containing 3)
Species: Homo sapiens
Database: ChEA3 tissue library, other lower GI
Content: genes co-expressed with the factor in samples of this tissue

Co-expressed genes (300):
CSTPP1, WASHC3, EXOSC1, NUDT5, NTPCR, TMEM14A, COMMD3-BMI1, NME1, HDDC2, NDUFAF2, PAM16, CZIB, C14orf119, PTRH2, MRPL40, LSM2, MRPL51, MRPL17, POLR1D, PPIH, DNAJC19, PIN4, RABGGTA, POLR2G, SF3B6,
CCDC51, TOMM6, RTL8B, POLR2F, SNRPE, PHF5A, GTF2A2, YBEY, RBMX2, DCTN3, COMMD1, PEMT, ASCC1, TXN, MRPS18C, CMSS1, CCDC59, MPV17, POP5, MED31, NDUFB6, TCEAL8, CKS2, DGUOK, SWI5,
HAX1, UXT, GEMIN8, NUDT1, EXOSC7, CKLF, ING4, ATOX1, MRPL22, ACOT13, FIBP, THYN1, RBM4, NHP2, ATRAID, ATP5MC1, NSMCE1, THAP7, UBE2T, RPA3, ALDH7A1, SNRPN, SNRPG, NRM, COMMD6,
FMC1, PSMB1, PRDX4, MRPL43, BCL2L12, DAD1, SNRPD2, CDK5, TOMM5, TMEM256, RANGRF, SNRPD1, SPIN2B, HCFC1R1, SNRPB2, TMSB4XP4, TSFM, ATP5MC2, MRPS6, TIMM8B, NGDN, SEC61B, AAAS, TRAPPC2L, PNPLA4,
RWDD1, ERCC1, COPS9, EXOSC5, STX8, HSPE1, VPS72, SNRPF, APOBEC3C, C18ORF21, USE1, UROD, LYRM4, ATP5PF, DPM2, CUTA, PNKD, LYRM9, NDUFC2-KCTD14, CFAP36, ANAPC11, TMEM11, POLR3GL, TRIAP1, MRPL24,
ISOC2, PRDX6, SNHG32, C12orf57, MYG1, AP2S1, ALKBH4, PSMB5, IFTAP, RPL39L, SSR2, FKBP7, MRPL11, PARK7, GPX7, MGMT, MRPL32, ALKBH2, NDUFAF3, UQCC2, CHCHD6, SNRPC, H2AZ1, NSA2, ERGIC3,
IFT46, UBL7, CSNK2B, UQCC5, SLC25A26, ACYP1, RUVBL1, SARNP, PDRG1, IFI27L2, CNPY4, SMIM7, ELOF1, SDR39U1, BOLA2B, SELENOH, MEAF6, PTRHD1, UQCRH, LSM5, CCDC167, AIMP2, MRPS14, WDR83OS, NPM3,
MECR, FDX2, C11orf71, DPM3, RPL35A, DNAJC30, LSM7, DYRK4, GTF2H5, NPRL2, ANKRD39, RNASEH2A, MRPL18, RTRAF, MYL6B, RP11-80H18.3, RPS13, EMC6, MRPL48, NABP2, MRPL47, TMEM107, TMEM18, RPL22L1, STRA13,
LSM10, HSBP1, POLR2K, PSMB6, COA4, DIABLO, TOMM7, PWP1, GSTZ1, TAF11, EMC4, RNASEK, SSBP1, MAGOH, LDOC1, LRPAP1, ARMCX5, NTHL1, PSMB7, DMAC1, RPS29, PMS2P7, LSM3, POP7, TADA3,
SDF2, MRPS11, WDR46, RBX1, DBP, PDCL3, NDUFB11, SPCS1, LAGE3, COX7A1, BEX4, TMEM222, NIFK, RAB34, SNRPA, MRPS16, DARS1, BACC1, HIGD2A, MRPL53, STK16, PMS2P4, PIN1, NUDT2, CCNB1IP1,
RNASEH2C, TRMT112, CUEDC2, LAMTOR4, TMEM205, BUD31, TMED1, SGF29, MRPS21, CHID1, RP11-196G11.1, PIGP, TOMM22, MRPS24, GJB7, TBCC, ZMAT5, ATP5MG, NOB1, RPS15A, STOML2, TMEM14C, DDAH2, PSMA1, NBDY,
HIKESHI, SEC11A, SUPT4H1, MRPL9, COXFA4, CHCHD5, EEF1AKMT1, DDX50, RNF7, SNRPD3, RPLP1, PAGE4, FKBP11, MANBAL, SMIM20, MTX1, NIT2, NEDD8, ATP6V1G1, BANF1, G6PC3, HSD17B10, NTMT1, ANKRD13C-DT, UBXN1
